microRNA set: UGCG
Species: Homo sapiens
Database: miEAA, NPInter mature

microRNAs (51):
- hsa-miR-106a-3p
- hsa-miR-106b-3p
- hsa-miR-1261
- hsa-miR-1276
- hsa-miR-130a-3p
- hsa-miR-130b-3p
- hsa-miR-1323
- hsa-miR-148a-3p
- hsa-miR-148b-3p
- hsa-miR-152-3p
- hsa-miR-17-3p
- hsa-miR-186-3p
- hsa-miR-20a-3p
- hsa-miR-20b-3p
- hsa-miR-22-3p
- hsa-miR-2278
- hsa-miR-27a-3p
- hsa-miR-27b-3p
- hsa-miR-301a-3p
- hsa-miR-301b-3p
- hsa-miR-3133
- hsa-miR-3161
- hsa-miR-3163
- hsa-miR-330-3p
- hsa-miR-3666
- hsa-miR-380-3p
- hsa-miR-4295
- hsa-miR-454-3p
- hsa-miR-485-3p
- hsa-miR-488-3p
- hsa-miR-494-3p
- hsa-miR-519d-3p
- hsa-miR-526b-3p
- hsa-miR-545-3p
- hsa-miR-548a-3p
- hsa-miR-548b-3p
- hsa-miR-548c-3p
- hsa-miR-548e-3p
- hsa-miR-548f-3p
- hsa-miR-548o-3p
- hsa-miR-548x-3p
- hsa-miR-550a-5p
- hsa-miR-568
- hsa-miR-570-3p
- hsa-miR-573
- hsa-miR-576-3p
- hsa-miR-577
- hsa-miR-589-3p
- hsa-miR-606
- hsa-miR-7-2-3p
- hsa-miR-93-3p
